Organism: Homo sapiens
Source: Enrichr library DepMap CRISPR GeneDependency CellLines 2023
Set type: genes whose CRISPR knockout reduces the fitness of a cancer cell line
Resource: https://depmap.org/

Genes (553):
CYFIP1, ENDOG, SINHCAF, INTS10, WAC, FLOT1, UMPS, RBM5, HDHD5, MRE11, ADAT3, ZDHHC24, HEXIM1, MPV17L2, OR6C6, RAB11B, PCNP, MED24, YIPF3, MRPL58, KDM8, OR4C46, HSD17B12, GLRX5, UBR5,
VPS26A, POT1, GFM1, FAM171A2, PMM2, SPICE1, CDC25B, PHF12, IMPDH2, MRPL12, MZT2B, LIN9, CYB5B, COX5B, NDUFS7, RAB34, NDUFA9, CTC1, GAGE12H, DLGAP5, UBE3D, ZNF511, NDUFAF3, RSPH9, AMBRA1,
CCSAP, EIF3K, TKT, HOMER3, CSNK1D, KPNA2, FAAP20, ATMIN, YPEL1, TTLL5, CIT, OR7G2, MRPS27, PHF2, NPEPPS, REXO2, MRPL9, CYC1, COG5, ALDOC, RAB10, NDUFA2, COG4, XRCC2, SPTLC2,
RCC1L, TTC9C, MRPS33, CCDC87, NFE2L3, LTB4R2, TWNK, UFM1, MRPS25, MRPL28, PTBP1, GLI1, CARS2, IQGAP1, ATP23, UGP2, MRPL54, EMSY, UCHL5, CAPN1, AARS2, SOX9, DDN, SCYL1, TDG,
KRTAP4-9, PET100, FASTKD5, SDHB, PEX39, PXN, PEF1, COX4I1, TEFM, SCAF1, RANBP1, ASS1, COA7, NDUFA6, HNRNPA1, MRPL23, MRPS18B, HSD17B10, COA5, ZNF506, PC, NDUFV1, CENPX, TAF1D, PABPC4,
OTUD5, ZNF273, DUSP4, SLC3A2, TRNAU1AP, MLX, COX14, ZFP36L1, H2AC25, NDUFA3, SACK1H, ASCC3, ZNF622, AHCYL1, CEP43, UBE4B, EEF1E1, IDH3A, TRIM28, POLG, LARP4B, CDC25A, BRAT1, PLEKHM1, MED25,
CNOT7, MRPS7, USE1, MRPL17, SCG5, CDK6, PI4KB, KCNA10, AKIRIN1, KIAA1143, LSM12, UQCRQ, IBA57, CAMSAP1, SLC22A25, INHBE, NONO, ERAL1, ODF1, PDE12, TMEM240, SPMAP1, THOC6, WRAP73, GLMN,
MTRF1L, POTEH, VCF2, CBLL1, MTHFD1, ARPC5, NDUFC1, VOPP1, WARS2, THRAP3, VPS52, ACTR5, COXFA4, NDUFS1, MRPS17, GATC, MRPL19, NDUFS2, TDP2, TFPT, RCOR1, PRKRIP1, RRAGA, MATR3, SETD2,
MSL1, CABIN1, TLCD1, UBE2S, TUBB4B, TMEM242, ATP5PF, SCAF4, SUZ12, ATP5MC1, PRPF39, TBL1XR1, OST4, TP73, PIK3CA, NPAS4, C1QBP, KRT33A, TRUB2, NCOA4, PTMS, MRPS6, OR1E2, ATP5IF1, SP1,
ECSIT, H3-3B, MRPS28, MAP2K1, NDUFA10, HSP90AB1, MRPS31, MYG1, BRMS1, RAB11A, MED10, ATIC, NDUFB8, FOXM1, CCL4, NFKBIE, RILP, SDHAF2, NDUFB6, CHP1, TOMM6, MGAT1, SDF2, MRPL47, TMEM230,
NUBPL, CTNNA1, TIMMDC1, SMPD4, WWTR1, GLTP, MTRFR, NDUFB11, RMND1, LARS2, COA6, MARCHF9, PPA2, DDX28, RNF123, DPH1, TNPO2, GPAT2, HNRNPF, MRPL15, ITGA2B, TMEM150A, NDUFB2, PSMG1, NDUFB4,
LRRC37A2, EXOC8, OSCP1, FARS2, BIRC6, PDSS1, CDCA3, COX11, PRORP, IGLON5, EHMT2, MRPS35, SCO1, TIMM8A, PPIH, OR4K1, IGF1R, CAND1, GATAD2A, LAMTOR4, DMAC1, METTL1, SLC25A10, VEZF1, OR10H1,
RNF168, UCP3, NSMCE1, MRPS2, TPM3, NSUN4, CXCL1, LENG8, PFAS, COX6C, SLC25A26, AHNAK, KCNC4, ACAD9, FAM50A, DLD, RPRD2, MAP3K11, MIMS1, SLMAP, PPIAL4G, PRDM10, UQCRB, WDR73, UQCR10,
C11orf68, DPH2, CS, UFL1, RABIF, RELA, CFDP1, ASPM, KRTAP5-1, UBE2V1, MRPL24, BMAL2, SLC7A1, CWC25, C1QTNF4, HERC2, PIAS1, HUS1, KEAP1, TWF1, GPI, MIPEP, REV1, GADD45GIP1, PYGM,
TAS2R10, ZNF658, ALG10B, TACC3, TEDC1, TMEM276, PRDM16, CRYGD, C9orf78, CHCHD5, HAP1, ISYNA1, PARS2, MAP1LC3B, CAD, CCNC, INO80E, UBR2, MRPL46, GOLGA6L6, COG2, ZFX, TM7SF2, NDUFA8, MTFMT,
UFC1, BOLA3, QRSL1, MT1G, PTK2, DNAI7, FADD, PLEC, OSER1, UQCC3, ACACA, CAB39, MRPL3, HSPB9, CRAMP1, OR8B12, CARM1, UBA5, SURF2, COIL, TSFM, COX6B1, TMEM11, STN1, NDUFS3,
SDHA, PTCD1, GATB, ALX3, PTAR1, STEEP1, NACA2, TBC1D10C, TFAP2E, POLR1D, RSRC2, KRAS, SPAG5, EGFR, NDE1, MATN1, LRRN4CL, RARS2, MRM2, MRPS26, ZNRD2, NDUFA13, RBFA, DNAJB6, CSAD,
SLC2A1, ANKRD49, KCTD10, CTNNB1, CADM4, OR7G1, SLC25A38, RND1, IL17D, HNF1B, EAF1, MTIF2, PCNX3, SYT5, SSX5, TFB1M, ATP5ME, CDC42SE1, RNF181, GDI2, NUP58, NXT1, COX10, TP53I13, TIMM17A,
TCF7L2, STK40, RRAGC, LCMT1, IMMT, FOSL1, PARL, MIOS, RBM33, ZNF217, OR2V1, HK2, SOCS5, INTS15, METTL17, HNRNPA1L2, COX19, DNAJC21, RND2, NDUFAF4, PPME1, MTIF3, WASHC2C, MCCD1, HSPA13,
ARL8B, MED23, DHODH, KIF18B, PAK2, SPATA31A7, ARRDC2, TAF6L, DYSF, LIAS, KIF2C, ZRANB2, TEN1, HIGD2A, ZC3H13, TAF13, TRMT10C, VPS16, ANAPC13, FERMT1, PPP4R3A, ACTR1B, PNRC2, PCYT2, BCS1L,
ZC3H3, CAMLG, CCDC88B, RTRAF, RTTN, TUBE1, JUP, NDUFV2, COASY, SSBP1, DARS2, RIPOR3, NDUFAF7, AASDHPPT, EARS2, MRPS30, SLC30A9, SCNM1, ISCA1, COG7, GOLGA8N, KRTAP5-3, STXBP3, OR4N2, PYURF,
RCOR2, MAL, CACNB3, OLFML3, GRSF1, GOLGA8R, MRPL16, MPP3, COQ2, STX4, ATXN10, COX18, DIO3, GPATCH1, TOR2A, AIFM1, CBX1, GCN1, NME2, MRPS9, PCGF1, TECR, FPGS, SNAP29, HOXC10,
DIPK1A, SAFB, UTP14A

Gene set: SNU-1196
